MGE_255, allen brain
Homo sapiens, Human Reference Atlas ASCT+B tables

Located in: gray matter of forebrain
Organ: allen brain
References: Siletti, Kimberly et al. 2022. "Transcriptomic diversity of cell types across the adult human brain." bioRxiv. https://doi.org/10.1101/2022.10.12.511898; https://doi.org/10.1101/2022.10.12.511898

Gene markers (3):
BCHE, HGF, RP11-238K6.2
